# positive regulation of myoblast differentiation

Organism: Caenorhabditis elegans
Source: Gene Ontology annotations
Aspect: biological process
Evidence codes: IBA biological aspect of ancestor

Any process that activates or increases the frequency, rate or extent of myoblast differentiation. A myoblast is a mononucleate cell type that, by fusion with other myoblasts, gives rise to the myotubes that eventually develop into skeletal muscle fibers.

Genes annotated directly (1):
- hlh-1 (Myoblast determination protein 1 homolog): involved in, IBA

Identifier: GO:0045663
Synonyms: up regulation of myoblast differentiation; up-regulation of myoblast differentiation; upregulation of myoblast differentiation
Parent terms: is a positive regulation of cell differentiation; is a regulation of myoblast differentiation
Regulates: positively regulates myoblast differentiation
